# FOS (Fos proto-oncogene, AP-1 transcription factor subunit)

Organism: Homo sapiens
Source: ChEA3 tissue library, urinary
Content: genes co-expressed with the factor in samples of this tissue

Co-expressed genes (300):
EGR1, FOSB, JUNB, JUN, IER2, ATF3, DUSP1, EGR2, ZFP36, PPP1R15A, CSRNP1, SOCS3, KLF4, JUND, HES1, OTUD1, NR4A1, JDP2, MCL1, SLC25A25, BTG2, MPO, ZFP36L1, LRRC24, MIDN,
OR4K7P, PTGER4, IGKV2OR2-10, ADGRA2, NR2F2, ID1, MVB12B, PHF2, ELF3, FBLN1, IRF2BPL, ZFP36L2, KRT17P1, TRIM31, TRIB1, RP11-205A8.3, FGD3, MMEL1, CACNG4, ACKR3, SORCS2, DUSP5, CPAMD8, AMOTL2, VN1R48P,
NR2F1, SLC15A2, RP11-958N24.1, LRRC30, RAI1, VILL, ARC, BNIP5, DEFB119, VSIR, CEBPD, GAS2L1P1, MBD6, DCC, COX6B1P4, DEFA1B, PCDHGA2, PRICKLE4, OSR2, ZNF362, DCHS1, SLC29A3, SERTAD3, ADAMTS7, NLRP3,
FOXO6, TMC4, PLEKHA6, RP11-719K4.3, DUSP2, BOC, OSM, RP11-81M19.3, RP13-766D20.1, DVL3, LGALS9C, MISP, SEPTIN7P3, SREBF1, EMILIN1, SOX13, PKDCC, TOM1L2, FAM53B, CTB-60B18.23, CBFA2T3, NR4A3, LIMCH1, AGR3, KB-1269D1.8,
ID3, KDM6B, MUC20, TLE2, TRAF4, PIM1, PKD1, SRF, ITGA8, TRIL, GADD45B, METRNL, TOB2, OR4K12P, TMEM94, CIMAP1C, MGAT3, TLNRD1, COL12A1, PLD4, CBX4, CABLES1, DCHS2, KLF10, UNC5B,
FZD1, NR4A2, FOXQ1, IDUA, ZNF423, ADD1, RHOB, RGL2, PLXNB2, RIPK4, MIDEAS, CD300LB, VGLL1, RNF44, DGCR2, BBLN, PCDHB7, OBSL1, ANXA11, BAHCC1, TMEM8B, CD83, CNTN5, SMAD7, RP11-807H22.6,
DLL1, OLR1, LAMA5, PRDM11, RALGDS, TOB1, ZMIZ1, CCN4, DIPK2A, PRDX3P3, GNAS, CLEC10A, GNAQ, FOXJ2, TJP3, NTRK2, GAK, CPZ, ALPG, CYGB, AC008984.7, PCIF1, SRGAP3, RP11-1212A22.1, IER5,
NTF4, SPSB3, MEX3D, CDC42EP4, EFS, TTYH3, CYTH3, KLF2, KLF6, CD248, TIPARP, MEF2D, NCAM1, COL21A1, THEM6, WASF3, PNRC1, ZNF467, LTBP3, HIC1, RP11-757F18.3, BOLA3P2, ITM2C, MEST, CLDN4,
OLFML3, AFF3, PVRIG2P, PCDHB5, CACNA1G, WNT10A, CSF1R, COL1A1, PLEKHS1, RP11-529A4.7, GFRA2, RP11-44N21.2, AC060834.2, KRTAP4-8, CDC42EP5, OLFML1, ID4, AC138969.4, RTL5, TEKT5, ARHGEF40, HOXA3, TPM3P4, C17orf107, SETBP1,
IRF2BP2, PRSS22, ARHGEF17, TMTC2, SHISA3, RARA, MAPK8IP3, MAP3K8, TLE5, PLXNA1, WNT7B, PROKR2, ATP9A, CHMP1B, HAS1, NFATC4, SIK1, ADCY6, ZNRF1, STING1, NCF4, PHF21A, MARCKS, RP11-326L17.1, INPPL1,
SGSM3, CUX1, CH507-42P11.2, ZNF251, ENC1, CCDC88C, WNT6, TLE1, CNTFR, SIX5, WFS1, SHROOM1, C20orf202, ARHGAP23, LATS2, FBXL7, INTS15, OSBPL7, EPB41L1, SEMA4C, LRCH4, PCOLCE, NFKBIA, ADAM33, MXD4,
HMCN1, ZBTB46, NPEPL1, POU2AF2, EML3, DAB2IP, IFT140, CXXC5, SLIT1, DOCK8, FZD7, SCPEP1, GAS7, TAMALIN, TSC22D2, SYNGAP1, ZNF300P1, BRD1, SLC16A8, TRMT112P3, GPC3, MEIS2, GABBR2, AC002314.4, ISLR
